# regulation of cellular response to oxidative stress

Organism: Canis lupus familiaris
Source: Gene Ontology annotations
Aspect: biological process
Evidence codes: IBA biological aspect of ancestor; IEA electronic annotation

Any process that modulates the frequency, rate or extent of cellular response to oxidative stress.

Genes annotated directly (1):
- SLC25A14 (solute carrier family 25 member 14): involved in, IBA; IEA

Genes annotated directly: involved in, IEA (4):
ABCD1, ALOX5, PINK1, PRKN

Further genes annotated to more specific terms (3):
CD36 NFE2L2 ATP7A

Identifier: GO:1900407
Parent terms: is a regulation of cellular response to stress; is a regulation of response to oxidative stress
Regulates: regulates cellular response to oxidative stress
Child terms with annotated genes: regulation of removal of superoxide radicals (3)
